Qin Prophage-2 iModulon
Escherichia coli K-12 MG1655, iModulonDB, dataset modulome

Function: Unknown
Category: Prophage
Method: independent component analysis of an RNA expression compendium
Expression variance explained: 0.37%

Member genes:
- ynfN (b1551): Qin prophage; protein YnfN
- rzpQ (b1553): Qin prophage; DUF2514 domain-containing protein RzpQ [Function unknown]
- rrrQ (b1554): Qin prophage; putative lysozyme [Carbohydrate transport and metabolism]
- ydfR (b1555): Qin prophage; protein YdfR [Function unknown]
- essQ (b1556): Qin prophage; putative S lysis protein [Function unknown]
- insJ (b3557): insertion element IS150 protein InsA [Replication, recombination and repair]
- insK (b3558): IS150 conserved protein InsB [Replication, recombination and repair]
